PELI2
Homo sapiens, miEAA, NPInter mature

microRNAs (17):
- hsa-miR-9-3p
- hsa-miR-15b-3p
- hsa-miR-888-3p
- hsa-miR-195-3p
- hsa-miR-548e-3p
- hsa-miR-607
- hsa-miR-497-3p
- hsa-miR-548m
- hsa-miR-548f-3p
- hsa-miR-548a-3p
- hsa-miR-6838-5p
- hsa-miR-485-3p
- hsa-miR-708-3p
- hsa-miR-21-3p
- hsa-miR-16-1-3p
- hsa-miR-424-3p
- hsa-miR-15a-3p
